Organism: Homo sapiens
Source: Enrichr library Orphanet Augmented 2021
Set type: genes associated with a disease
Resource: http://www.orphadata.org/

Genes (101):
LUM, PCDH18, MFAP5, CFH, ASPN, RHOJ, PODN, CXCL12, MRGPRF, CRYAB, COL1A1, PAMR1, MYLK, FBLN5, ANGPTL1, CLEC14A, SLIT3, SGCD, OMD, SEMA5A, HSPB2, TMEM119, LAMA4, COL6A3, PDGFRA,
MEDAG, FGF7, WNT2, MXRA5, ADAM33, ADAMTS5, CCN4, SVEP1, DCN, NNMT, ITIH5, SPARCL1, VSTM4, MASP1, C1S, ITGA11, EDNRA, COX7A1, ADGRL4, ISLR, IGFBP5, CDH11, COL14A1, LAMA2, ITGA8,
FAM180A, ADH1B, LDB2, POSTN, FBN1, GALNT15, DAAM2, KIAA1755, FMOD, CD248, ANGPTL2, MFAP4, C1QTNF7, C1R, ABI3BP, SYNPO2, HSPB6, C1QTNF5, OGN, ELN, COL1A2, RBMS3, ACTA2, THBS2, FNDC1,
PRRX1, VCAM1, PRELP, C7, SOD3, COL16A1, COL3A1, AQP1, TEK, COL15A1, DDR2, ECM2, MGP, ABCA8, OLFML1, BGN, FIBIN, DPT, SULF1, CCDC80, CPXM2, PDGFRB, FAP, ADAMTS2, LMOD1,
THY1

Gene list: Congenital stromal corneal dystrophy ORPHA:101068
